Disease: mitochondrial DNA depletion syndrome 20
Species: Homo sapiens
Database: Alliance of Genome Resources disease annotations
Description: A mitochondrial DNA depletion syndrome characterized by variable neurogastrointestinal encephalopathy including severe gastrointestinal dysmotility, neurogenic bladder, muscle weakness and atrophy, headaches, stroke-like episodes, seizures, pyramidal signs, and learning difficulties or cognitive decline that has material basis in compound heterozygous mutation in the LIG3 gene on chromosome 17q12.
Identifier: DOID:0070451
Synonyms: LIG3-RELATED CONDITION; mitochondrial DNA depletion syndrome 20 (MNGIE type); mitochondrial neurogastrointestinal encephalomyopathy syndrome, LIG3-related; MTDPS20
Parent terms: is a autosomal recessive disease; is a mitochondrial DNA depletion syndrome; is a Mitochondrial DNA Depletion Syndrome, MNGIE Type
Evidence codes: IAGP association of genotype and phenotype

Associated genes (1):
- LIG3 (DNA ligase 3): implicated, IAGP
